Disease: Lung Damage, Immunodeficiency and Chromosome Breakage Syndrome
Species: Rattus norvegicus
Database: Rat Genome Database disease ontology annotations
Identifier: DOID:9001610
Synonyms: LICS; lung disease, immunodeficiency, and chromosome breakage syndrome; NSMCE3-RELATED CONDITION
Parent terms: is a syndrome; is a primary immunodeficiency disease; is a lung disease; is a Lung Injury; is a Chromosome Breakage; is a DNA Repair-Deficiency Disorders
Evidence codes: ISO sequence orthology

Genes annotated directly (1):
- Nsmce3 (NSE3 component of SMC5/6 complex): ISO from OMIM
